Relations of Homo sapiens SPACA7 in curated interaction databases, through Pathway Commons

SPACA7 interacts with HSPB1 (IntAct/BioGRID) [PMID 25277244].